GO term: coenzyme A diphosphatase activity
Species: Sus scrofa
Database: Gene Ontology annotations
Description: Catalysis of the reaction: an acyl-coenzyme A or its derivatives + H2O = adenosine 3',5'-bisphosphate + an acyl-4'-phosphopantetheine + 2 H+. This reaction can also use coenzyme A as a substrate.
Identifier: GO:0010945
Parent terms: is a pyrophosphatase activity
Aspect: molecular function
Evidence codes: IBA biological aspect of ancestor; IEA electronic annotation; ISS sequence or structural similarity

Genes annotated directly (5):
- FITM2 (fat storage inducing transmembrane protein 2): enables, IEA; IBA; ISS
- NUDT7 (nudix hydrolase 7): enables, IEA; IBA
- NUDT19 (nudix hydrolase 19): enables, IEA
- NUDT8 (nudix hydrolase 8): enables, IEA
- FITM1 (fat storage inducing transmembrane protein 1): enables, IEA
